myoclonic-atonic epilepsy
Danio rerio, Alliance of Genome Resources disease annotations

An generalized epilepsy characterized by onset of multiple seizure types in the first few years of life and associated with poor prognosis. Affected individuals have cognitive regression and intellectual disability and that has material basis in heterozygous mutation in the SLC6A1 gene on chromosome 3p25.

Identifier: DOID:0060475
Synonyms: childhood onset epileptic encephalopathy; early life seizures; early onset epileptic encephalopathy; EEOC; ELS; EPILEPSY WITH MYOCLONIC ATONIC SEIZURES
Parent terms: is a autosomal dominant disease; is a visual epilepsy; is a Myoclonic Epilepsies; is a Idiopathic Generalized Epilepsy
Evidence codes: IC inferred by curator; IEA electronic annotation

Associated genes (10):
- chd2 (chromodomain helicase DNA binding protein 2): implicated, IC PMID:24207121
- fmr1 (fragile X messenger ribonucleoprotein 1): marker via orthology, IEA based on Fmr1 (Rno)
- robo1 (roundabout, axon guidance receptor, homolog 1 (Drosophila)): implicated via orthology, IEA based on robo1 (Dme)
- robo2 (roundabout, axon guidance receptor, homolog 2 (Drosophila)): implicated via orthology, IEA based on robo1 (Dme)
- robo3 (roundabout, axon guidance receptor, homolog 3 (Drosophila)): implicated via orthology, IEA based on robo1 (Dme)
- slc25a10b (solute carrier family 25 member 10b): implicated via orthology, IEA based on DIC1 (Sce)
- slc6a1a (solute carrier family 6 member 1a): implicated via orthology, IEA based on SLC6A1 (Hsa)
- slc6a1b (solute carrier family 6 member 1b): implicated via orthology, IEA based on SLC6A1 (Hsa)
- tbc1d24 (TBC1 domain family, member 24): implicated via orthology, IEA based on TBC1D24 (Hsa)
- vars2 (valyl-tRNA synthetase 2, mitochondrial): implicated via orthology, IEA based on VAS1 (Sce)
